# SALL4-19796622

Organism: Mus musculus
Source: Enrichr library ESCAPE
Set type: gene sets from embryonic stem cell studies: binding targets, perturbation responses, interactions and screen hits
Resource: http://www.maayanlab.net/ESCAPE/

Up-regulated or higher (552):
Amelx, Klb, Nrp2, Prr15l, Porcn, C430042M11Rik, Ereg, Gabrp, Spmip11, Them5, Timp3, Klk1b5, Slc27a5, Lrmda, Paqr6, Btnl1, Rbm47, Rhbdl3, Pcp4, Gm839, Trpv4, 4931430N09Rik, Cd276, Prss47, Cpa5,
Piwil2, 2810455D13Rik, Nek5, Prickle1, Cabp1, S100g, Wfdc2, Ikbke, Hoxd9, Prrt3, Cldn5, Cfc1, Alox12e, Themis, Cdc42ep2, 2310065F04Rik, Cubn, Fam81a, Crisp4, 9430041J12Rik, Plcxd1, Slc40a1, Rap1gap2, Ca14, Mx2, 4930449E01Rik,
Lrch1, Ticam2, Tmprss6, Tead4, Rmi2, 1700016A09Rik, Pla2g2e, Eva1a, Ins1, Klhdc7a, Gm4567, Hrct1, Otud7a, Upk3b, Il17re, AY358078, Rian, Card10, Krt16, Notch4, S100a6, 3110099E03Rik, Neurod5, Atp6v1c2, Lsmem1,
Wnt8b, Ido2, Onecut1, D630039A03Rik, Defb42, Nkain4, Mgp, Pfkp, SIGLEC5, Ptpn7, Ttll8, Rbm41, Ptgs1, Rab19, Fbxw13, Lancl3, Or10al2, Tm4sf5, Cd207, Sec16b, Pla2g4e, Glyat, Ciita, Zmynd10, LOC330599,
Nxph3, Cyp26a1, Drc3, Meox1, Ckb, Krt15, Fgf5, Casz1, Col24a1, Cpsf4l, Liph, Spint5, Drd1, Olfr242, Papss2, Flt4, Serpinb3c, Erc2, Iqcf5, Or5b124, Padi2, Slc16a5, Tcstv6a, Tmem213, Gdf15,
P3h3, Thrsp, Pdgfb, Peg12, Gm11346, Ackr3, Vash1, Tnnt3, Casr, Gngt1, Adipoq, Rcan2, Slc39a12, Myl7, Gm266, Elf5, Plekhg1, Amy1, 2310030G06Rik, 9630013K17Rik, Pttg1ip2, D7Zem2, Cd40, Nrsn1, Ctsw,
Stat4, Gpr20, Cdh3, Robo4, Hs3st3b1, Ppp1r26, Lmcd1, Spic, Serpinb6c, Psors1c2, Clip2, Ccl17, Krt6a, Psmb8, Myrfl, Prl4a1, Nod2, LOC674794, Fam236e, Ccn5, Jak3, Acoxl, Glt28d2, Mir9-2hg, Klf2, Slc4a1,
Plcd4, Btbd17, Rab3il1, Cfap299, Nobox, BC019510, Asic2, Klk7, Ly6g6e, Trh, Scgb3a1, Klk6, Slc32a1, Chct1, EG666699, Plagl1, Slc17a9, Nipal1, 4731417B20Rik, Frat1, D830013H23Rik, Vmn2r53, Rnf182, Igh-VX24, Pcdha3,
Gm8850, Sostdc1, Fancd2, 1700101G07RIK, C330004M20Rik, Cdc42ep4, Lefty2, Ssty2, Rasgef1a, Mfrp, Sorl1, Pdlim2, C1qtnf9, Vill, Ankk1, Ccer1, Rasl10a, Serping1, Gm5301, Pbld1, Dlx1as, Hoxa6, AI747448, Lnx1, Gm20556,
St6galnac2, RBMY1A1, Extl1, D730003K21Rik, Fut2, Trim36, Tcam1, Tnfaip8l2, Klhl21, Gng13, Itgb3, Sohlh1, Gzmn, Agrp, Jakmip1, Etnk2, Naaa, Fam151b, Cage1, Tie1, Hs3st6, 1700057H21Rik, Hoxb13, Rtp4, Ccdc121,
2810488O17Rik, Tmem51, Gbp5, Pcp4l1, Kcnq4, B930049P21Rik, BC028528, Edn2, Fxyd6, Paqr5, Ggt5, 6430553K19Rik, Ica1, Or52r1c, Cbfa2t3, Lxn, Scarf1, Cryba1, A230087F16Rik, Rassf4, Crispld2, Abcb10, Spsb4, Snord3a, Clcnkb,
Bmp7, 4833413E03Rik, Gip, Neurl3, Rmrp, Fgf15, Foxb2, Apol8, C330022C24Rik, AW011738, Fam78a, Tmprss5, Clcn5, Plcd1, Csrp1, Ptger2, Gm5814, Slc5a11, Glrx, Alkal1, Pmaip1, Hbb-bh1, Neudnr, Npy, Inhbb,
Pdk4, Cxcl12, Dync1i1, Stra8, Htr3a, Aqp9, Gtf2a1l, Slco2b1, Bcl2l14, Ggt7, Neurod1, Ptpru, Cyp19a1, Krt42, Mapk4, D930048N14Rik, Mobp, Sema6a, Tff3, Pde4a, Tdh, Trim2, Mcam, Pcdh15, H6pd,
Ppfibp2, Stard8, Kcns3, Tnfaip8l3, P2ry6, Lax1, Cpz, Gfra3, Nuak2, Hsd11b1, Msantd5f1, Nanos3, Ttc7, Fv1, 4930465M20Rik, Sorbs3, S100a13, Slc23a3, Osm, Ccr6, S100a3, Hesx1, Tbx4, Specc1, Gdap1l1,
Fam169b, 1810007D17Rik, Itga1, Creg2, Cd52, Ttc22, Tmem44, Acp3, 9130230L23Rik, Clnk, Irgm2, Prom2, Xlr5a, Unc13d, Blnk, Klk1b3, Klk1b1, Or2r3, Cnksr2, Tmem191, Gm5, Tcstv1a, BC021614, Kif28, Prr33,
Cfap144, Mpzl3, Usp17lc, Igtp, Slc6a16, Fxyd4, 4831426I19RIK, Tap2, Msantd5f6, Vegfa, Tac2, Cfap157, E2f7, Timp4, Mybpc1, Or51i2, Adam19, Dnai7, Or6b3, Slc5a5, Stmn3, Zfp689, Serpinb6d, EG668730, Capn5,
Tiam2, Cabp2, Lrrn4, Mbp, Cnga3, Ghrl, Rgs16, Krt9, GM1713, Tfcp2l1, Ltc4s, Cpvl, Klk8, Ckmt2, Or5p60, B230119M05Rik, Tal2, 4933440M02Rik, Slc38a3, Col9a2, Calml4, Klk1b7-ps, Ckmt1, Adamts14, Zfp296,
Bst1, Cimip3, Padi4, Abat, Nr1i3, Slc19a3, Casq2, Nrarp, Pygl, AF067061, Rundc3a, Asprv1, Hlf, Tfec, Or1i2, Usp17la, 1700024G13Rik, 2900011G08Rik, EST974366, Rps19-ps13, Ppp1r16b, Fgf16, Tmem229a, Arhgef28, Ptgds,
Tfap2c, Ttyh2, Cpne5, Ido1, Lrtm2, Cd37, Rai1, Trim14, Aurkc, C330004P14Rik, Gdpd3, Slc60a1, LOC676330, 2310043L19Rik, Trim47, Scnn1b, Mpp4, 5830448L01Rik, Gjb1, Cav2, Rbp1, Lrfn2, Hs3st4, Dppa3, 4930590L20Rik,
Emx2, Arl4aos, Muc4, Insyn1, Krt17, Sall4, Or2y7, Xkr4, Lyzl4, Cplx2, Chrdl1, Gmfg, Fam53b, Klk1b26, Cdc50b, Hspb2, Slc25a4, Ctf2, Jcad, Batf2, N4bp3, Mfng, Kazn, Il7r, Kif13b,
Wfdc18, Zyg11a, Slc6a7, Btg1b, Maml3, Col13a1, Lrcol1, Sh3rf2, Obscn, Slc15a1, H2-M2, Serpina5, Gabra1, Wfdc9, Evx1, 2610028H24Rik, Samd5, Cysrt1, Krt79, Lrriq4, Krt23, Pdlim4, Amn, Sh2d3c, Bdkrb2,
Taar8b, Krt12, E230001N04Rik, Lad1, Rnf135, Mybpc3, 4930503E14Rik, Nsg2, Prss22, Urgcp, Serinc5, Tmprss11c, Klk5, Nfe2l3, Or2y1g, Wnt3a, 4833419E13Rik, 1810065E05Rik, Lmtk2, Ttll3, Klhl6, Ubxn11, Tmem252, C4a, Frg2f8

Down-regulated or lower (773):
1700001J03Rik, 1700007H22Rik, 1700022F17Rik, 1700038P13Rik, 1700042O10Rik, 1700045I19RIK, 1700072H12Rik, 1700097N02Rik, 1700111E14Rik, 1700121N20Rik, 2410137M14Rik, 2610027K06Rik, 2810403G07Rik, 2810459M11Rik, 2900041M22Rik, 3830612M24, 4930453H23Rik, 4930533B18Rik, 4930551E15Rik, 4930563F08Rik, 4932429P19Rik, 4933414I15Rik, 4933422A05Rik, 5031425E22Rik, 5033430I15Rik,
5430400D12Rik, 5730416O20RIK, 5730510P18Rik, 6230400D17Rik, 6720475J19Rik, 9130401L11Rik, 9330159N05Rik, 9430027B09Rik, 9430069I07Rik, 9530019H20Rik, 9530091C08Rik, 9930038B18Rik, A230083N12Rik, A2m, A330075M08Rik, A430033K04Rik, A630014C17Rik, A730036I17Rik, A830052D11Rik, A930012O16Rik, A930017M01Rik, A930024E05Rik, AA388235, Aadac, Aadacl2,
Aadat, Aard, Abcb1b, Abhd15, Ablim3, Abo, ABP1, Acad8, Adad1, Adam22, Adap1, Adgrg4, Aff3, Agxt, Ahsp, AI451617, AI593442, AI854517, Aim2, Aire, Ak3, Akap10, Akap14, Akr1b8, Akr1c12,
Akr1c13, Akr1c18, Akr1c19, Akr1cl, Aldh1a2, Aldh1a7, Alk, Alox15, Amer2, Amer3, Amfr, Ang, Ang4, Ank2, Ankrd34a, Ankrd44, Anxa1, Anxa10, Aox1, Aox3, Apobec2, Apod, Arhgef38, Arhgef9, Ark2c,
Arl6ip6, Armcx3, Arpin, Arsi, Art1, Art5, Asb17os, Aspa, Asxl3, Asz1, Atp12a, Atp1a4, Atp1b2, Atp8b5, AU015791, AU018797, AU021092, Awat2, AY761184, B020011L13Rik, B230344G16Rik, B3gnt5, Barx1, Batf, BC026513,
BC035947, BC051019, Bcl11a, Bcl11b, Bcl2l10, Bcl2l15, Bhlha15, Bhlhe22, Bltp1, Bnc2, Brsk2, Btf3-ps5, Btla, C130040N14Rik, C1qtnf5, C230088H06Rik, C330026N13Rik, C430039J16Rik, C630050I24Rik, C730034F03Rik, C87129, Cabs1, Cachd1, Cacna2d1, Cacng4,
Calcrl, Calhm5, Capn3, Caps2, Ccdc136, Ccdc154, Ccdc198, Ccdc82, Ccdc89, Ccl25, Cd46, Cdh17, Cdh2, Cdh9, Cdk15, Cdkl1, Cdkn1c, Cdrt4, Celf6, Cfap206, Chrna1, Clca1, CLCA4, Clca4a, Cldn1,
Clec2d, Clvs2, Clxn, Coch, Col14a1, Col23a1, Col25a1, Cops3, Cped1, Cpm, Cps1, Crip3, Crisp1, Crispld1, Crocc2, Crygc, Cryge, Cst13, Cstad, Ct55, Ctcflos, Cthrc1, Ctsm, Ctxnd2, Cxcl5,
Cyp1b1, Cyp2c40, Cyp2c54, Cyp2j13, Cyp2s1, Cyp3a13, Cyp4f14, Cysltr1, Cytl1, D16Ertd472e, D430041D05Rik, D5Ertd605e, D830036C21Rik, Daam2, Dcaf12l1, Dcst1, Defa1, Defa17, Defa23, Defa24, Defa3, Defa4, Defa6, Defb36, Dep1,
Diras2, Dleu7, Dmrt1, Dmrt3, Dmrta2, Dnah2os, Dnah6, Dnah8, Dnah9, Dnajb13, Dnase1, Dnmt3l, Dock10, Dpp4, Dsc2, Dtna, Dusp29, Dynlt5, E030013I19Rik, E030042N06Rik, E130201H02Rik, Ebf1, Efhd1, Egfl6, Emp1,
En1, En2, Enox2, Epha7, Ephx4, Esr1, Esrrg, Exoc4, F830001A07Rik, Fabp7, Fads3, Fam120b, Fam162b, Fam217b, Fam221b, Fam3d, Fbn2, Fbp1, Fbxl21, Fbxo16, Fbxw16, Fezf2, Fga, Fgf10, Fgf14,
Fgf20, Fgl2, Fibin, Fign, Flywch2, Foxa1, Foxc1, Foxd1, Fras1, Frmd3, Frmd5, Fsip1, Fst, Fstl1, Fstl5, Fut9, Fxyd1, Fzd1, Fzd3, G6pd2, Gabra3, Gabra4, Gabrr1, Galnt3, Galr2,
Gata3, Gata3un, Gbp2b, Gbp3, Gbp8, Gcm2, Gdf10, Glra2, Gm11523, Gm12070, Gm1322, Gm16434, Gm20559, Gm32819, Gm38407, GM398, Gm4793, Gm5468, Gm5606, GM6617, Gm6658, Gm7932, Gm8149, Gm9927, Gna14,
Gpc6, Gpm6a, Gpm6b, Gpr27, Gpr83, Grid2, Gstt2, Gulp1, Hal, Has2, Hecw1, Hhip, Hhipl1, Hmx2, Hmx3, Hoxa3, Hoxb8, Hoxd1, Hoxd8, Hsbp1l1, Hsd17b11, Hsd17b2, Htr1b, Icosl, Id1,
Id2, Ifih1, Ifit2, Ifna13, Ifng, Igkv3-9, Igkv4-57, Igkv4-63, Igkv4-69, Igkv4-90, Ikzf2, Il13ra1, Il17b, Il18, Il1rl2, Il36b, Ildr1, Ildr2, Insm1, Irak3, Isl1, Islr2, Itga11, Itgam, Jph1,
Kcna1, Kcnab3, Kcne2, Kcnj3, Kcnk12, Kcnk4, Kcnma1, Kcnmb4, Kcnmb4os2, Kctd12b, Kdm3a, Kdm4c, Kdm4d, Kif27, Klf14, Klhl1, Klhl23, Klhl40, Kng1, Kng2, Krt86, Krtap6-5, Ky, Lacc1, Lama1,
Lamc2, Layn, Lce1i, Lce3b, Lcn8, Ldb2, Ldlrad4, Lgi1, Lims2, Tbx1, LOC380994, LOC434335, LOC545174, LOC631195, LOC665678, Lonrf2, Lpar4, Lrp2, Lrp8, Lrrc3, Lrriq1, Lrrk1, Lrrk2, Lrrn1, Ly96,
Lyrm1, Magea9, Magee2, Maml2, Map3k8, Mapk10, Meox2, Mettl24, Mettl5os, Mir100hg, Mir124a-1hg, Mlc1, Mmd2, Morc1, Morc2b, Pfn2, Mras, Mrc1, Mrc2, Mrps25, Ms4a14, Muc13, Mug7-ps, Mup20, Mup4,
Mup8, Myot, Mzt1, Naalad2, Nap1l5, Naprt, Nat8l, Nckap5, Neurog2, Nipal2, Nkx2-2, Nkx2-4, Nkx6-2, Nlrc4, Nlrp4c, Nlrp4f, Notum, Npr3, Nptx1, Nqo1, Nr0b1, Nr1h4, Nr2c1, Nr3c2, Nr4a2,
Nr5a2, Nrxn1, Ntm, Ntrk2, Nudt10, Nudt12, Nxf2, Nxt2, Oas1d, Oas2, Ocln, Olfml2b, Olig3, Oprl1, Optn, Or11m3, Or12k8, Or14a260, Or14j6, Or2ag2b, Or4k77, Or51v14, Or52a20, Or52e2, Or52n4,
Or5d38, Or5m13b, Or6c208, Or7a41, Or8b35, Or8d1b, Panct2, Paqr9, Parp14, Parp8, Pate14, Pax3, Pcdh17, Pcdh18, Pcdhb21, Pcsk9, Pcyt1b, Pde1a, Pde3b, Pde4b, Pdgfc, Pdpn, Pdzph1, Pgm5, Phf11d,
Pklr, Pla2g10, Pla2g7, Platr26, Platr28, Plaur, Plcl2, Plcxd3, Plek, Plpp3, Pls3, Pm20d2, Pof1b, Pou4f3, Pou6f1, Ppara, Ppfia2, Ppp2r2b, Pramel6, Pramel7, Prap1, Prdm13, Prkce, Prkcq, Prkg1,
Prl2c3, Prlr, Prss29, Prss35, Prss46, Psd3, Ptchd4, Ptf1a, Ptgdr, Ptger4, Ptn, Ptpn20, Ptprd, Ptprm, Rab31, Rab44, Rab9b, Radx, Ralgps1, Rap1gapos, Rapgef4, Rassf9, Raxos1, Rdh8, Rel,
Resp18, Rgs20, Rhox10, Rhox2b, Rnase2b, Rnase4, Rnf152, Rnf217, Rnf32, RP23-64F17.3, Rprm, Rragd, Rsph9, Rtn1, Runx2, Ryr2, Ryr3, Sack1b, Sall1, Sall3, Scg5, Scin, Scn2b, Scn3a, Scn9a,
Scnn1g, Sdk1, Sectm1b, Serpinb1b, Serpinb9b, Serpinb9e, Serpinb9g, Sez6, Sfmbt1, Sp5, Sftpd, Sh2d1a, Sh3bgrl, Shank1, Shbg, Shisa2, Shisa3, Shroom2, Sis, Six5, Skil, Skor1, Slc13a4, Slc1a1, Slc25a24,
Slc25a53, Slc2a4, Slc30a10, Slc35f5, Slc5a7, Slc60a2-ps1, Slc6a1, Slc9a2, Slco4c1, Slfn4, Slitrk3, Slitrk5, Sly, Smarca1, Smim1, Smim41, Sncaip, Sned1, Sntb1, Snx24, Sorbs2, Xdh, Sox1, Sox11, Sox3,
Sox6, Sox7, Sp8, Spata22, Spata45, Spats2l, Spdya, Sphkap, Spink1, Spink7, Spta1, Srgap3, Srrm3, Srrm4os, Ssxb13, St6galnac5, St8sia4, St8sia5, St8sia6, Steap1, Steap2, Stk32b, Stpg1, Stpg3, Strn,
Sycp1, Sycp1-ps1, Syndig1, Sypl2, Syt16, Tal1, Tas2r110, Tbc1d9, Tbx18, Tceal5, Tcerg1l, Tcim, Tdpoz3, Tek, Tex12, Tex16, Tex18, Tex24, Tgfb1i1, Tic1, Tktl2, Tlr5, Tlx3, Tmem45a, Tmem47,
Tmem64, Tmprss11d, Tmtc2, Tnfaip6, Tnfsf13os, Tox3, Tph2, Trav13-5, Trav7d-6, Trib2, Trim12c, Trim16, Trim38, Trim43b, Trim67, Triml2, Trpc3, Trps1, Trpv2, Trpv5, Tsga8, Tshb, Tspan12, Tspan6, Tsx,
Ttn, Twist2, Ube2b, Ube2q2l, Ugdh, Uggt2, Uhmk1, Unc79, Uprt, Usp26, Usp9y, V1RA3, Vat1l, Vmn1r53, Vmn1r174, Vmn1r185, Vmn1r239-ps, Vmn1r32, Vmn1r46, Vmn1r74, Vmn2r63, Vps13a, Vsx2, Vwa3b, Vwa5b2,
W77162, Wdr17, Wdr5b, Xirp2, Xkr7, Xlr3a, Xlr3c, Xlr4b, Xlr4c, Xlr5c, Zbtb33, Zbtb7c, Zdhhc15, Zfhx3, Zfp264, Zfp423, Zfp618, Zfp709, Zfp985, Zg16, Zic2, Zmat4, Zxdb

Study: PMID:19796622
